# WAY-631735

Organism: Homo sapiens
Source: Probes & Drugs

Targets (11):
- NPC1 (NPC intracellular cholesterol transporter 1): biochemical pActivity 5.2
- RORC (RAR related orphan receptor C): biochemical pActivity 5.22
- SMN1 (survival of motor neuron 1, telomeric): biochemical pActivity 4.9
- LMNA (lamin A/C): biochemical pActivity 4.55
- NPSR1 (neuropeptide S receptor 1): biochemical pActivity 5.0
- RAB9A (RAB9A, member RAS oncogene family): biochemical pActivity 5.25
- CYP2C9 (cytochrome P450 family 2 subfamily C member 9): biochemical pActivity 5.1
- CYP1A2 (cytochrome P450 family 1 subfamily A member 2): biochemical pActivity 5.6
- MAPT (microtubule associated protein tau): biochemical pActivity 4.6
- SKA: biochemical pActivity 6.14
- CYP2C19 (cytochrome P450 family 2 subfamily C member 19): biochemical pActivity 4.55
